Organism: Homo sapiens
Source: ChEA3 tissue library, prostate
Content: genes co-expressed with the factor in samples of this tissue

Co-expressed genes (300):
CPLANE2, ZFP69B, TLCD4-RWDD3, ZMYND12, TFAP2E, CCDC17, GPATCH3, KIF17, ZNF691, FAAHP1, SPATA1, PARS2, SMIM1, ATXN7L2, MMEL1, SPAG17, TSSK3, COL24A1, RP11-58A11.2, RP11-490K7.4, BMP8A, C1QTNF12, EXTL1, CIROZ, ZFP69,
TMIGD3, TEKT2, RP11-767N6.2, OSCP1, TNNI3K, ARMH1, GPR61, GFI1, SYT6, CCDC163, ANO7L1, CD101, PLPPR4, FTH1P1, RP4-740C4.5, EFCAB7, ELOCP19, FAM167B, DYNLT4, NPPA, KCNA3, CALML6, CORT, KTI12, CFAP276,
TEX38, ATG4C, RP5-1052I5.2, ANKRD13C-DT, AKR7A3, RPS15AP10, RSPO1, CHD5, ADORA3, BEND5, PPM1J, RP4-635E18.9, BEST4, TNFRSF8, EPHX4, GIPC2, FAM229A, EXO5, SVBP, ZSWIM5, DISP3, ZNF683, PPIEL, SLC45A1, DMBX1,
RHCE, MUTYH, OXCT2, RBP7, RP11-244H3.4, ST6GALNAC3, RP11-345P4.6, CYB561D1, DIRAS3, PLA2G5, DCDC2B, AKR7L, FOXO6, WDR47, TAL1, FRRS1, C1orf216, TAFA3, C1orf50, CFAP57, TOE1, CCDC24, IL23R, KCNA2, DIO1,
ST3GAL3, RAB42, TBX15, AP4B1, HES5, MCOLN2, FAM110D, EVA1B, AMIGO1, AUNIP, GABRD, GPR3, SLC30A2, XKR8, ZNF215, TP73, MDS2, UBL4B, SCNN1D, SLC25A34, PRDM16, FPGT, TMEM39B, GPX7, PTPN22,
SLC35E2A, MASP2, WNT4, IQCC, DDX11L9, TRIT1, RWDD3, SLC66A1, PANK4, LURAP1, HCRTR1, GJA9, PERM1, CENPS-CORT, RP5-864K19.6, FNDC5, ZBTB17, SNIP1, MIIP, DNAJC6, TRMT13, ZBTB48, MED18, FPGT-TNNI3K, ZMYM6,
BCL2L15, UBXN10, BMP8B, ERICH3, HENMT1, MYCL, TRNAU1AP, CTRC, ZMYM1, TRIM45, SLC1A7, TAS1R3, AGMAT, LCK, RP11-486B10.4, MECR, TRIM62, KANK4, PIGV, PEX14, DCLRE1B, ZNF593, SLC5A9, FHL3, CYP4Z1,
GJA4, ANKRD65, AC008759.1, ADPRS, IL12RB2, ADGRB2, KCNAB2, SYPL2, PLEKHN1, CSMD2, RNF220, TEX46, CC2D1B, WRAP73, SLC22A15, DFFB, ALX3, PDIK1L, TMEM61, KDF1, SHISAL2A, CD58, PAFAH2, THAP3, IFT25,
ST7L, MTF2, C1orf159, IAPP, C1orf162, MKNK1, S1PR1, PPIH, CASS4, STXBP3, GMEB1, MORN1, DRAM2, MAGOH, MPL, RP11-570L14.1, CD164L2, C1orf210, UBE2J2, KYAT3, EXTL2, CLCNKA, PPP1R8, SMIM12, E2F2,
GRIK3, ABCA4, MTMR9LP, RHBDL2, LSM10, KLHL27, PPCS, LRRC40, HPDL, FCN3, TMEM222, PYHIN1, AMPD2, TMEM240, CA6, MED8, PLA2G2D, CZIB, ERMAP, BDKRB1, LZIC, RTCA, CCDC28B, AK5, CENPS,
LRIF1, RHBG, CTNNBIP1, LLNLF-173C4.2, CELA2B, TRAPPC3, ZNF684, TMEM53, C1orf174, RSBN1, FAM43B, PSRC1, TMEM234, ZYG11A, EIF2B3, TSLIG1, C1orf52, ANKRD13C, SIKE1, DDX20, RP4-730K3.3, HMGCL, RP1-39G22.4, NFYC, UBE2FP3,
CD2, IGSF21, TTC4, NDE1P2, NECAP2, RP4-631H13.6, GTF2B, NAP1L4P1, CASP9, RP11-426L16.10, RP5-1056L3.3, RP4-803A2.2, GLIS1, DNAI3, SYDE2, TNFRSF4, IFNLR1, MUL1, KRT18P57, DYNLT5, TAF12, RP5-994D16.12, PGAM1P11, RP11-231P20.2, DPH5

Transcription factor: ZSCAN20 (zinc finger and SCAN domain containing 20)
